Organism: Homo sapiens
Source: Harmonizome dataset TargetScan Predicted Conserved microRNA Targets
Set type: microRNA
Association: target gene-microRNA associations predicted using conserved miRNA seed sequences
Measurement: association by computational motif search

Genes (85):
- SUFU (SUFU negative regulator of hedgehog signaling)
- FASN (fatty acid synthase)
- NCOR2 (nuclear receptor corepressor 2)
- FGF9 (fibroblast growth factor 9)
- SCD (stearoyl-CoA desaturase)
- PGM5 (phosphoglucomutase 5)
- NT5C2 (5'-nucleotidase, cytosolic II)
- CDC42BPA (CDC42 binding protein kinase alpha)
- PTBP2 (polypyrimidine tract binding protein 2)
- OTX1 (orthodenticle homeobox 1)
- PLCXD3 (phosphatidylinositol specific phospholipase C X domain containing 3)
- MSTO1 (misato mitochondrial distribution and morphology regulator 1)
- ZNF629 (zinc finger protein 629)
- ETV1 (ETS variant transcription factor 1)
- RSRP1 (arginine and serine rich protein 1)
- TAOK2 (TAO kinase 2)
- UBE2E1 (ubiquitin conjugating enzyme E2 E1)
- TSC22D2 (TSC22 domain family member 2)
- ATF6B (activating transcription factor 6 beta)
- ABTB3 (ankyrin repeat and BTB domain containing 3)
- ETS1 (ETS proto-oncogene 1, transcription factor)
- PRDM4 (PR/SET domain 4)
- TSGA13 (testis specific 13)
- TSPOAP1 (TSPO associated protein 1)
- TARDBP (TAR DNA binding protein)
- RPS6KA3 (ribosomal protein S6 kinase A3)
- CCR5 (C-C motif chemokine receptor 5)
- AMBRA1 (autophagy and beclin 1 regulator 1)
- PIP5K1A (phosphatidylinositol-4-phosphate 5-kinase type 1 alpha)
- RNF121 (ring finger protein 121)
- JPT2 (Jupiter microtubule associated homolog 2)
- HOXB9 (homeobox B9)
- XPR1 (xenotropic and polytropic retrovirus receptor 1)
- RNF41 (ring finger protein 41)
- PTGFRN (prostaglandin F2 receptor inhibitor)
- FXYD7 (FXYD domain containing ion transport regulator 7)
- C6orf132 (chromosome 6 open reading frame 132)
- FXR1 (FMR1 autosomal homolog 1)
- GLP1R (glucagon like peptide 1 receptor)
- COL1A1 (collagen type I alpha 1 chain)
- FZD4 (frizzled class receptor 4)
- SRGAP3 (SLIT-ROBO Rho GTPase activating protein 3)
- FXR2 (FMR1 autosomal homolog 2)
- ZNF740 (zinc finger protein 740)
- WTAP (WT1 associated protein)
- ELK1 (ETS transcription factor ELK1)
- BBC3 (BCL2 binding component 3)
- HES7 (hes family bHLH transcription factor 7)
- RACGAP1 (Rac GTPase activating protein 1)
- PRCD (photoreceptor disc component)
- SRRM2 (serine/arginine repetitive matrix 2)
- GRB2 (growth factor receptor bound protein 2)
- CADM4 (cell adhesion molecule 4)
- STMN4 (stathmin 4)
- SBNO1 (strawberry notch homolog 1)
- AGO1 (argonaute RISC component 1)
- GDNF (glial cell derived neurotrophic factor)
- CTNND1 (catenin delta 1)
- LRRC55 (leucine rich repeat containing 55)
- SECISBP2L (SECIS binding protein 2 like)
- PER1 (period circadian regulator 1)
- SMARCD1 (SWI/SNF related BAF chromatin remodeling complex subunit D1)
- NFIX (nuclear factor I X)
- U2SURP (U2 snRNP associated SURP domain containing)
- GAB1 (GRB2 associated binding protein 1)
- ELAVL3 (ELAV like RNA binding protein 3)
- RELT (RELT TNF receptor)
- ZNF385A (zinc finger protein 385A)
- EFNB1 (ephrin B1)
- CISD3 (CDGSH iron sulfur domain 3)
- GATAD2B (GATA zinc finger domain containing 2B)
- DPYSL3 (dihydropyrimidinase like 3)
- ARL3 (ARF like GTPase 3)
- SREBF2 (sterol regulatory element binding transcription factor 2)
- SLC38A12 (solute carrier family 38 member 12)
- TNPO3 (transportin 3)
- SYNM (synemin)
- PIANP (PILR alpha associated neural protein)
- RXRA (retinoid X receptor alpha)
- HOXB13 (homeobox B13)
- WIZ (WIZ zinc finger)
- SESTD1 (SEC14 and spectrin domain containing 1)
- CUX1 (cut like homeobox 1)
- MXD4 (MAX dimerization protein 4)
- MEX3A (mex-3 RNA binding family member A)

Set: hsa-miR-1280
Link: http://www.targetscan.org/cgi-bin/targetscan/vert_70/targetscan.cgi?mirg=hsa-miR-1280
